Mes2 (Mesoderm-expressed 2)
Drosophila melanogaster, ChIP-Atlas target genes

Method: ChIP-seq peaks within 1 kb of the transcription start site, averaged over public experiments; at most 1,000 genes are listed

Genes ranked by mean peak score (1000):
ORY, His2B:CG33904, His2B:CG33898, His2B:CG33896, His2B:CG33894, His2B:CG33892, His2B:CG33890, His2B:CG33868, His2A:CG33865, His2A:CG33862, His2A:CG33850, His2A:CG33847, His2A:CG33844, His2A:CG33841, His2A:CG33838, His2A:CG33835, His2A:CG33832, His2A:CG33808, apt, His2B:CG33910, His2B:CG33908, His2B:CG33906, His2B:CG33902, His2B:CG33900, His2B:CG33888,
His2B:CG33886, His2B:CG33884, His2B:CG33882, His2B:CG33880, His2B:CG33878, His2B:CG33876, His2B:CG33874, His2B:CG33872, His2B:CG33870, Hers, His4:CG33909, His4:CG33905, His4:CG33903, His4:CG33901, His4:CG33889, His4:CG33887, His4:CG33885, His4:CG33883, His4:CG31611, His3:CG33866, His3:CG33863, His3:CG33860, His3:CG33857, His3:CG33854, His3:CG33851,
His3:CG33848, His3:CG33845, His3:CG33842, His3:CG33839, His3:CG33836, His3:CG33833, His3:CG33830, His3:CG33827, His3:CG33824, His3:CG33821, His3:CG33818, His3:CG33815, His3:CG33812, His3:CG33809, His3:CG33806, His3:CG33803, His3:CG31613, CG43711, Hsp70Ba, Ubi-p63E, CG1142, CheA56a, CG30122, Mes2, ave,
Rpn6, Ube3a, CG7600, CG46398, milt, pum, Creld, Hsp70Ab, Hsp70Aa, Nrg, Sec24CD, Dys, RhoGAP93B, kibra, tej, Hsp70Bb, NAT1, CG11857, Sema1a, CG12679, ATP8A, hts, CalpA, Snx27, dome,
Ubqn, Ste:CG33239, janB, janA, Sry-beta, Sry-alpha, eIF3f1, CG32939, CG18542, eca, CG18810, tud, kay, Capr, dpr16, CG8613, Ccdc85, Ntan1, FAM21, CG11180, CG13096, His1:CG33813, His1:CG31617, a10, Fit2,
PGAP3, Hsepi, CG9331, mtSSB, Spag1, CG4502, elB, stl, RpL32, CycB, CG7943, Ste:CG33247, Ste:CG33237, Ste:CG33243, Mob2, Ste:CG33246, CG13252, Pym, MFS14, CG2924, CG5916, Mic26-27, p24-2, Unc-115b, Hacl,
mnb, CG9003, CG6788, CG34228, CG12163, Ste:CG33238, Liprin-gamma, PRL-1, Mitf, CG46309, prg, CG31493, Agpat2, TAF1C-like, MESK2, pds5, Mppe, CG9641, CG3165, tio, kug, aux, Wdr62, CheB38c, CG31516,
Rrp46, Irp-1B, HmgZ, Atg14, CG5273, bun, TER94, bru2, shtd, CG6299, CG6294, CG5510, MED7, Cap-H2, CG6325, Scsalpha1, CG10565, Svil, CG3764, CG13692, CG11885, Prosalpha7, CG1671, Cln7, Pcif1,
trn, Regnase-1, Flo2, CG32590, CG30389, Grx5, fwe, Dpit47, CkIIalpha-i1, Adf1, ctrip, udd, eIF2Balpha, Vps29, Vps13B, Tfb4, RhoGAPp190, Cul4, CG7650, rump, CG4281, CG14054, SMC1, Hsp68, CG15073,
Sar1, Gp150, shi, stet, sima, osa, Pxt, nanos, CG42524, CG11779, sd, mam, Yip1d1, Awh, mRpL42, PIG-N, CG8617, ftz-f1, PolA1, CG9932, Ste:CG33245, Ste:CG33244, Hsp110, Chc, Sumo,
toy, Cep135, CG14657, CG14326, CG32301, CG14324, CG31698, CG15404, CG4174, CG13380, mRpL4, CG4440, lbe, RpS28a, Mgat2, GstE12, CG46385, Axn, ap, CG42673, sob, Pde8, Hr3, Unc50, CG8043,
CG46321, CG11964, CG11755, CG33170, CG33169, IntS8, Ubc7, SMC3, His1:CG33864, His1:CG33849, His1:CG33846, His1:CG33843, His1:CG33840, His1:CG33837, His1:CG33804, shot, fng, yuri, rb, Kyat, CHOp24, RfC3, CG13766, svp, eya,
lost, Paip2, CG9853, CG9175, esg, RNaseX25, Atpalpha, chrb, Naa30A, Dhc64C, CG11409, Cubn2, CG14130, CG6761, CG42747, CG3164, CG16711, CrebB, pug, pon, SmD3, RpL30, Ptx1, Oda, Lk,
CG46459, CG34039, CG14683, CG13917, Alms1a, stv, tai, CG8490, Fnta, Epg5, CG10348, Rab30, P5CDh1, Caper, CG9135, CG14563, GC1, CG12213, mre11, dlp, RecQ5, Nup75, MED9, CG42518, RpS2,
CkIalpha, CG6845, spin, rngo, noc, Cdc50, fy, emb, CG4612, Brca2, 18w, lab, Cul5, Bicra, Dus4, Ubc6, Toll-7, STUB1, mlt, Or9a, Neb-cGP, CG8547, CG7724, CG31729, CG8950,
Mov10, His4:CG33869, ps, Hira, dve, RpL36A, Megf8, Socs36E, Or88a, CG34299, CG12402, ush, smash, Vps15, CG8420, CG8306, Sirt4, CG4119, PGAP5, chic, bchs, CG11629, smp-30, jvl, Sf3a1,
Irc, tkv, kto, ScpX, IP3K1, CG17597, CG14441, CG14440, mub, Lk6, Hr38, CG31633, comm, Gli, SNF4Agamma, CG15362, CG15356, CG13506, Ts, Muc30E, Dpm3, vilya, dwg, caup, nclb,
XNP, CG5116, CG42488, CG34033, CG30016, CG30015, CG1648, nmo, miple2, jing, beta-PheRS, Pop4, CG31122, Vps16A, TrpRS, mRpL30, HLH4C, Ubx, wkd, eIF4E6, CG1951, eIF2gamma, Su(var)3-9, Set, rt,
shn, gish, jagn, RIOK2, GlnRS, CG5757, CG5098, Sec61alpha, Daxx, tei, CG11030, Tet, Roc2, CG2246, Buffy, caps, ara, Oatp30B, MESK4, CG31274, CG18622, CG17343, yellow-f2, RanBPM, CG7488,
pyd, cnc, Ppcs, Trc8, His4:CG33875, His4:CG33873, His4:CG33871, CG5455, mRpL47, corto, Kdm3, CG8176, nolo, eRF3, SC35, snama, kmr, Cisd2, CG4853, Brd8, rux, MCTS1, tutl, OstDelta, Meltrin,
Egfr, CG30289, CG14488, mRpL39, Sirt7, Prosbeta2, cpo, CG14561, cyst, Zdhhc8, G9a, CG3038, BCL7-like, Zasp52, RhoGAP18B, Pgant9, Pax, M6, Glg1, CG13085, Alp12, lbl, SP1173, Galt, raw,
Rcd2, Eip78C, bsf, Ntf-2r, eIF1A, Vps39, Usp5, BtbVII, mth, Ptpmeg, Asator, wit, Npl4, mib1, ND-B14.5A, Bka, Ptpmeg2, Lhr, Bap55, Phm, Pask, CG11263, pan, eIF3c, Sik3,
RpS29, Coq7, CCHa1-R, L, Naam, CG1635, l(1)G0289, CG31974, CG11454, Poxn, dbr, Ste:CG33242, Ste:CG33241, Inx2, twz, squ, grp, THADA, Dek, Ste12DOR, PhKgamma, Rac2, PAN3, Hacd1, Ccm3,
CG6136, CG32486, Gpdh1, CG11791, omd, flfl, nrm, Zmynd8, zf30C, Tm1, Sfp26Ad, Rab19, His2A:CG33859, His2A:CG33856, His2A:CG33853, EndoGI, CG45218, inc, COX7A, CG14795, Arl2, vimar, Rubicon, Idh, CG30156,
CG17002, sra, Bin1, gzl, Shrm, Sf3b1, Nle, His2A:CG33829, His2A:CG33826, His2A:CG33823, His2A:CG33820, His2A:CG33817, His2A:CG33814, His2A:CG31618, CG33453, Sap-r, Rs1, Pvr, CG30373, Cdc14, Vps35, GstD1, Pka-R1, CG9215, CG8097,
CG3618, pnr, fus, Thor, CG13893, mirr, tHMG1, CG7326, CG6791, Dora, CCT1, Tlk, Rab2, Mob4, CG17129, vri, mip120, foi, GstO1, Cyp28d1, CG9801, Nasp, Psc, Ehbp1, nub,
nsl1, c(3)G, CG31522, Acyp2, Fas3, par-1, tsh, shg, pdm3, cpa, Myd88, Fmr1, CG18596, Atx2, su(w[a]), ast, S, Pif1B, Pif1A, CCT7, unk, hdm, Ykt6, Nplp4, CG4238,
boca, Vps13, Rpe, Pep, Gnpnat, Gdh, CG6966, Trax, Spn42Da, Mrp4, Cog2, pod1, C3G, Sox14, Slbp, Rpn2, Jupiter, ref(2)P, jim, Su(z)2, wapl, Scm, Dh44, Vps36, Liprin-beta,
PI31, CG1965, CG1105, heph, CG2003, CG16952, Pcyt1, CG5174, alph, Spec2, RpL13A, Rh5, CG31041, Dph4, Mbs, gammaCOP, RpS30, Ets21C, Dfd, CG4610, His1:CG33852, His1:CG33807, His1:CG33801, CG34021, eff,
EDTP, CG15443, Paris, knrl, Optix, Ent1, Ten-m, kz, fs(1)K10, danr, HDAC6, E5, CG9114, wake, loco, hry, fkh, Atet, Usp47, DnaJ-1, shep, robo2, ZnT63C, CG4049, CG3253,
CG14968, trbl, mRF1, MEP-1, CG9426, Pmvk, Atf-2, mRpS18C, Phb1, dock, Tfb1, SCCRO4, Pex23, P5CDh2, CG42740, CG3862, CG34148, CG2217, CG15535, Arc2, tal-AA, tal-3A, tal-2A, tal-1A, rols,
ome, CG5004, CG1806, vib, simj, Rab35, CG9636, CG33722, CG18749, Vps13D, Pat1, COX7AL2, CG32264, CG10973, aPKC, AIMP3, Mgat1, CG43308, nero, hppy, epsilonCOP, Tsp42Ea, KFase, CaBP1, CG30159,
CG1910, nrv1, Pdk1, Orp8, hfp, Psa, Myc, CG7457, CG4554, Nt5b, ssx, mr, Srp14, EloB, CG8036, su(sable), phtf, for, ReepB, Dredd, CG9776, CG14645, AttD, lola, garz,
en, TTLL4A, CSN6, CG8841, vig, Kap3, CG9289, CG42671, CG34348, Hil, CG9945, bab2, a6, Ubr1, GATAd, CG8405, CG7101, CG17698, CG12730, HSPC300, CG8149, CG3163, Cad74A, CG5721, yrt,
cmet, cana, Vps45, Pde11, CG9393, ena, Ste:CG33240, Lac, CG6040, CG5515, BubR1, gro, ems, Zw10, UQCR-14, Trp1, Klp3A, Gs1, Ggt-1, Drat, Der-2, CG10038, tun, Sema5c, H15,
E(spl)mbeta-HLH, CG8249, Apt1, scyl, mi, RabX1, Lmpt, CG5151, CG3548, ATPsynF, mip40, Tab2, RpL11, Rab26, Pc, gol, Dbp45A, CG13742, Aatf, vn, abd-A, Ugt302C1, ytr, ssp3, slo,
nkd, gbb, eIF6, asp, Rab10, Ppox, GAA1, CG31106, CG30020, CG17068, Saysd1, dlg1, CkIIbeta, CAP, tara, Itpr, Ald1, eyg, Oscillin, CG7029, Usp1, robo1, px, ptc, grsm,
Spc25, Pp1alpha-96A, Mettl3, KrT95D, sick, beg, Sln, S2P, Pomp, PGRP-LE, Chd64, CG43190, sgll, mRpL17, fln, cpb, Tudor-SN, Spps, Nca, CG7646, CG42663, CG2993, CG13609, CG11883, AGO2,
Tre1, SoxN, Gr5a, EcR, CG5555, myd, nebu, wdb, tou, polybromo, Smyd4-3, skd, lin-28, cv, PGAP1, Ptp99A, N, CG43051, comm2, CG8468, Afti, ATPsynE, nrv2, PolD2, His4:CG33899,
His4:CG33897, His4:CG33895, His4:CG33893, His4:CG33891, eIF2A, CG13933, CG12773, CG11417, Rpp25, RpL7-like, Ns3, JhI-21, CG4496, CG34164, CG17266, yps, mtd, Vps33B, Pld, Fur1, BTBD9, Atg8a, trh, homer, eIF3a
